GOBP_NUCLEOSIDE_DIPHOSPHATE_METABOLIC_PROCESS
Mus musculus, MSigDB 2026.2.Mm, GO biological process

nucleoside diphosphate metabolic process

Exact source: GO:0009132

Members (150):
- Actn3 (actinin alpha 3)
- Adpgk (ADP-dependent glucokinase)
- Ak1 (adenylate kinase 1)
- Ak2 (adenylate kinase 2)
- Ak3 (adenylate kinase 3)
- Ak4 (adenylate kinase 4)
- Ak9 (adenylate kinase 9)
- Aldoa (aldolase A, fructose-bisphosphate)
- Aldoart2 (aldolase 1 A, retrogene 2)
- Aldob (aldolase B, fructose-bisphosphate)
- Aldoc (aldolase C, fructose-bisphosphate)
- Ampd3 (adenosine monophosphate deaminase 3)
- App (amyloid beta precursor protein)
- Arl2 (ADP-ribosylation factor-like 2)
- Arnt (aryl hydrocarbon receptor nuclear translocator)
- Bad (BCL2-associated agonist of cell death)
- Bcl2l13 (BCL2 like 13)
- Bpgm (2,3-bisphosphoglycerate mutase)
- Cad (carbamoyl-phosphate synthetase 2, aspartate transcarbamylase, and dihydroorotase)
- Cant1 (calcium activated nucleotidase 1)
- Cbfa2t3 (CBFA2/RUNX1 translocation partner 3)
- Cmpk1 (cytidine/uridine monophosphate kinase 1)
- Cmpk2 (cytidine/uridine monophosphate kinase 2)
- Col6a1 (collagen, type VI, alpha 1)
- Ddit4 (DNA-damage-inducible transcript 4)
- Dhodh (dihydroorotate dehydrogenase)
- Dtymk (deoxythymidylate kinase)
- Eif6 (eukaryotic translation initiation factor 6)
- Eno1 (enolase 1, alpha non-neuron)
- Eno2 (enolase 2, gamma neuronal)
- Eno3 (enolase 3, beta muscle)
- Eno4 (enolase 4)
- Enpp1 (ectonucleotide pyrophosphatase/phosphodiesterase 1)
- Entpd1 (ectonucleoside triphosphate diphosphohydrolase 1)
- Entpd2 (ectonucleoside triphosphate diphosphohydrolase 2)
- Entpd3 (ectonucleoside triphosphate diphosphohydrolase 3)
- Entpd4 (ectonucleoside triphosphate diphosphohydrolase 4)
- Entpd5 (ectonucleoside triphosphate diphosphohydrolase 5)
- Entpd6 (ectonucleoside triphosphate diphosphohydrolase 6)
- Entpd7 (ectonucleoside triphosphate diphosphohydrolase 7)
- Entpd8 (ectonucleoside triphosphate diphosphohydrolase 8)
- Ep300 (E1A binding protein p300)
- Esrrb (estrogen related receptor, beta)
- Fabp1 (fatty acid binding protein 1, liver)
- Fbp1 (fructose bisphosphatase 1)
- Fkrp (fukutin related protein)
- Flcn (folliculin)
- Foxk1 (forkhead box K1)
- Foxk2 (forkhead box K2)
- Gale (galactose-4-epimerase, UDP)
- Galk1 (galactokinase 1)
- Galt (galactose-1-phosphate uridyl transferase)
- Gapdh (glyceraldehyde-3-phosphate dehydrogenase)
- Gapdhrt (glyceraldehyde-3-phosphate dehydrogenase, retrotransposed)
- Gapdhrt2 (glyceraldehyde-3-phosphate dehydrogenase, retrotransposed 2)
- Gapdhs (glyceraldehyde-3-phosphate dehydrogenase, spermatogenic)
- Gck (glucokinase)
- Git1 (GIT ArfGAP 1)
- Gpd1 (glycerol-3-phosphate dehydrogenase 1 (soluble))
- Gpi1 (glucose-6-phosphate isomerase 1)
- Gpr87 (G protein-coupled receptor 87)
- Guk1 (guanylate kinase 1)
- Hdac4 (histone deacetylase 4)
- Hif1a (hypoxia inducible factor 1, alpha subunit)
- Hk1 (hexokinase 1)
- Hk2 (hexokinase 2)
- Hk3 (hexokinase 3)
- Hkdc1 (hexokinase domain containing 1)
- Hspa12a (heat shock protein family A (Hsp70) member 12A)
- Htr2a (5-hydroxytryptamine (serotonin) receptor 2A)
- Ier3 (immediate early response 3)
- Ifng (interferon gamma)
- Igf1 (insulin-like growth factor 1)
- Il3 (interleukin 3)
- Ins1 (insulin I)
- Ins2 (insulin II)
- Insr (insulin receptor)
- Jmjd8 (jumonji domain containing 8)
- Khk (ketohexokinase)
- Lipa (lipase A, lysosomal acid type)
- Mfsd8 (major facilitator superfamily domain containing 8)
- Mir1a-1 (microRNA 1a-1)
- Mir1a-2 (microRNA 1a-2)
- Mlst8 (MTOR associated protein, LST8 homolog (S. cerevisiae))
- Mlxipl (MLX interacting protein-like)
- Mpi (mannose phosphate isomerase)
- Mtch2 (mitochondrial carrier 2)
- Mtor (mechanistic target of rapamycin kinase)
- Mttp (microsomal triglyceride transfer protein)
- Myc (Myc proto-oncogene, bHLH transcription factor)
- Myog (myogenin)
- Ncor1 (nuclear receptor co-repressor 1)
- Nme1 (NME/NM23 nucleoside diphosphate kinase 1)
- Nt5e (5' nucleotidase, ecto)
- Nudt18 (nudix hydrolase 18)
- Nudt5 (nudix hydrolase 5)
- Nudt9 (nudix hydrolase 9)
- Nupr1 (nuclear protein transcription regulator 1)
- Ogt (O-linked N-acetylglucosamine (GlcNAc) transferase (UDP-N-acetylglucosamine:polypeptide-N-acetylglucosaminyl transferase))
- P2rx7 (purinergic receptor P2X, ligand-gated ion channel, 7)
- Pals1 (protein associated with LIN7 1, MAGUK family member)
- Pals2 (protein associated with LIN7 2, MAGUK family member)
- Pfkfb1 (6-phosphofructo-2-kinase/fructose-2,6-biphosphatase 1)
- Pfkfb2 (6-phosphofructo-2-kinase/fructose-2,6-biphosphatase 2)
- Pfkfb3 (6-phosphofructo-2-kinase/fructose-2,6-biphosphatase 3)
- Pfkfb4 (6-phosphofructo-2-kinase/fructose-2,6-biphosphatase 4)
- Pfkl (phosphofructokinase, liver, B-type)
- Pfkm (phosphofructokinase, muscle)
- Pfkp (phosphofructokinase, platelet)
- Pgam1 (phosphoglycerate mutase 1)
- Pgam2 (phosphoglycerate mutase 2)
- Pgk1 (phosphoglycerate kinase 1)
- Pgk2 (phosphoglycerate kinase 2)
- Pklr (pyruvate kinase liver and red blood cell)
- Pkm (pyruvate kinase, muscle)
- Ppara (peroxisome proliferator activated receptor alpha)
- Ppargc1a (peroxisome proliferative activated receptor, gamma, coactivator 1 alpha)
- Ppp2ca (protein phosphatase 2 (formerly 2A), catalytic subunit, alpha isoform)
- Prkaa1 (protein kinase, AMP-activated, alpha 1 catalytic subunit)
- Prkaa2 (protein kinase, AMP-activated, alpha 2 catalytic subunit)
- Prkaca (protein kinase, cAMP dependent, catalytic, alpha)
- Prkag1 (protein kinase, AMP-activated, gamma 1 non-catalytic subunit)
- Prkag2 (protein kinase, AMP-activated, gamma 2 non-catalytic subunit)
- Prkag3 (protein kinase, AMP-activated, gamma 3 non-catalytic subunit)
- Prxl2c (peroxiredoxin like 2C)
- Psen1 (presenilin 1)
- Ran (RAN, member RAS oncogene family)
- Rasl2-9 (RAS-like, family 2, locus 9)
- Rptor (regulatory associated protein of MTOR, complex 1)
- Rrm1 (ribonucleotide reductase M1)
- Rrm2 (ribonucleotide reductase M2)
- Rrm2b (ribonucleotide reductase M2 B (TP53 inducible))
- Sirt6 (sirtuin 6)
- Slc2a6 (solute carrier family 2 (facilitated glucose transporter), member 6)
- Slc4a1 (solute carrier family 4 (anion exchanger), member 1)
- Slc4a4 (solute carrier family 4 (anion exchanger), member 4)
- Src (src proto-oncogene, non-receptor tyrosine kinase)
- Stat3 (signal transducer and activator of transcription 3)
- Tigar (Trp53 induced glycolysis regulatory phosphatase)
- Tkfc (triokinase, FMN cyclase)
- Tpi1 (triosephosphate isomerase 1)
- Trex1 (three prime repair exonuclease 1)
- Trim63 (tripartite motif-containing 63)
- Uchl1 (ubiquitin carboxy-terminal hydrolase L1)
- Ucp2 (uncoupling protein 2 (mitochondrial, proton carrier))
- Umps (uridine monophosphate synthetase)
- Xpo4 (exportin 4)
- Yap1 (yes-associated protein 1)
- Zbtb20 (zinc finger and BTB domain containing 20)
- Zbtb7a (zinc finger and BTB domain containing 7a)
